# adult ipc-1 neuron

Organism: Drosophila melanogaster
Source: Alliance of Genome Resources curated wild-type expression

Ion transport peptide (ITP)-expressing neuron with its cell body in the adult pars lateralis (Dircksen et al., 2008). It sends axons to the corpus cardiacum and corpus allatum (Dircksen et al., 2008) via the nervus corporis cardiaci (McKim et al., 2024). Some of these cells project to the thoracic neuromeres and one follows the crop duct, terminating in the region around the salivary glands (Dircksen et al., 2008). Unlike the larval ipc-1 cells, the adult cells also express short neuropeptide F (sNPF) and Tachykinin (Tk) (Kahsai et al., 2010). There are four of these cells per hemisphere (Dircksen et al., 2008; McKim et al., 2024).

Genes expressed here (6):
- dimm (dimmed): (adult stage, in situ reporter) PMID:20628603
- ITP (Ion transport peptide): (adult stage, in situ reporter) PMID:20628603; (adult stage, immunohistochemistry) PMID:29043393
- Lk (Leucokinin): (adult stage, in situ reporter) PMID:29043393; (adult stage, in situ reporter) PMID:30457986
- Lkr (Leucokinin receptor): (adult stage, in situ reporter) PMID:30457986
- sNPF (short neuropeptide F precursor): (adult stage, in situ reporter) PMID:20628603
- Tk (Tachykinin): (adult stage, in situ reporter) PMID:20628603

Identifier: FBbt:00047843
Synonyms: adult ALK neuron; adult anterior leucokinin neuron; adult ITP-ir protocerebral neuron 1; adult l-NSC ITP
Parent terms: is a ipc-1 neuron; is a sNPF neuron; is a adult peptidergic neuron; is a adult ring gland projection neuron; is a tachykinin neuron; is a adult neurosecretory cell of pars lateralis
